PMC5224520 F7
Homo sapiens, Enrichr library PFOCR Pathways 2023

Study: PMC5224520
Set type: genes read from a pathway figure of a published paper
Resource: https://pfocr.wikipathways.org/

Genes (115):
ABL1, ANAPC10, ANAPC2, ATM, BUB1, BUB1B, BUB3, CCNB3, CCND1, CCNH, CDC14B, CDC20, CDC25A, CDC45, CDC6, CDC7, CDK2, CDK4, CDK7, CDKN2A, CHD3, CREBBP, DBF4, DCTN1, E2F1,
E2F4, ECD, ERCC2, ESPL1, FLNA, FZR1, GADD45G, GSK3B, HCFC1, HDAC2, MAD2L2, MCM2, MCM3, MCM4, MCM6, MCM7, MDM2, ME2, MMUT, MSH2, MYC, MYH10, MYH9, NBN, NUP107,
ORC2, ORC3, ORC4, ORC6, POLD1, PPP1CB, PRIM1, PRKDC, PSMA1, PSMA2, PSMA3, PSMB3, PSMB4, PSMB5, PSMB6, PSMB7, PSMB8, PSMC1, PSMC2, PSMC3, PSMC6, PSMD1, PSMD3, PSMD6, PSME3,
PTTG2, RAB11A, RAD21, RALA, RAN, RB1, RBBP4, RBL1, RCC1, RFC3, RPA1, RPA2, RPA3, RRS1, SEPTIN1, SFN, SKP1, SKP2, SMAD2, SMAD4, SMC2, SMC3, SON, SPC24, STAG1,
TAF2, TFDP1, TGFB1, TP53, TTK, TUBA4A, TUBB3, TYMS, USP39, VPS4B, WEE2, XPO1, YWHAQ, YWHAQ-PS3, ZBTB17
